Compound: PMID24915291C31
Species: Homo sapiens
Database: Probes & Drugs

Targets (9):
- BLK (BLK proto-oncogene, Src family tyrosine kinase): inhibitor; biochemical pActivity 8.57; cellular pActivity 7.78
- BMX (BMX non-receptor tyrosine kinase): inhibitor; covalent; biochemical pActivity 8.72; cellular pActivity 7.62
- EGFR (epidermal growth factor receptor): covalent; biochemical pActivity 7.14; cellular pActivity 7.14
- TEC (tec protein tyrosine kinase): inhibitor; biochemical pActivity 8.09
- JAK3 (Janus kinase 3): covalent; biochemical pActivity 5.77; cellular pActivity 5.77
- ERBB2 (erb-b2 receptor tyrosine kinase 2): biochemical pActivity 7.72
- ERBB4 (erb-b2 receptor tyrosine kinase 4): biochemical pActivity 8.26
- BTK (Bruton tyrosine kinase): inhibitor; covalent; biochemical pActivity 8.36; cellular pActivity 7.69
- TXK (TXK tyrosine kinase): inhibitor; biochemical pActivity 8.72
